Gene set: MLLT4
Species: Homo sapiens
Database: Enrichr library BioPlex 2017
Set type: proteins that physically interact with the named protein or belong to its complex
Resource: http://bioplex.hms.harvard.edu/

Genes (14):
TMEM184A, CYP1A1, PRICKLE3, MRPS11, FUOM, FGL1, CPNE2, FGF9, HIF1AN, ID2, KLHDC3, MTUS2, CEPT1, NCK2
